Organism: Homo sapiens
Source: Probes & Drugs

Targets (8):
- AGTR1 (angiotensin II receptor type 1): biochemical pActivity 5.03
- ALDH1A1 (aldehyde dehydrogenase 1 family member A1): biochemical pActivity 4.6
- KDM4E (lysine demethylase 4E): biochemical pActivity 4.95
- KMT2A (lysine methyltransferase 2A): biochemical pActivity 4.7
- MEN1 (menin 1): biochemical pActivity 4.7
- MEX-5: biochemical pActivity 4.41
- POS-1: biochemical pActivity 4.05
- TGR: biochemical pActivity 4.6

Compound: WAY-630127
